microRNA set: RP5-940J5.3
Species: Homo sapiens
Database: miEAA, NPInter mature

microRNAs (1):
- hsa-miR-106a-3p
